# blastoderm cell

Organism: Danio rerio
Source: Alliance of Genome Resources curated wild-type expression
Aspect: zebrafish anatomy

An undifferentiated cell produced by early cleavages of the fertilized egg (zygote).

Genes expressed here (7):
- bmp2b (bone morphogenetic protein 2b): (Gastrula:75%-epiboly, RNA in situ) PMID:28928283
- ctsba (cathepsin Ba): (Gastrula:Shield, RNA in situ) PMID:26893345
- larp7 (La ribonucleoprotein 7, transcriptional regulator): (Blastula:30%-epiboly, RNA in situ) PMID:19416841
- mepcea (methylphosphate capping enzyme a): (Blastula:30%-epiboly, RNA in situ) PMID:19416841
- pou5f3 (POU domain, class 5, transcription factor 3): (Gastrula:90%-epiboly, immunohistochemistry) PMID:24130110
- znf365 (zinc finger protein 365): (Gastrula:50%-epiboly, immunohistochemistry) PMID:29042450
- zranb2 (zinc finger, RAN-binding domain containing 2): (Gastrula:Shield, immunohistochemistry) PMID:26740623

Identifier: ZFA:0009177
Parent terms: is a anatomical entity; is a early embryonic cell; part of blastoderm
